microRNA set: epithelial cell proliferation
Species: Homo sapiens
Database: miEAA, miRPathDB GO Biological process mature

microRNAs (76):
- hsa-miR-1-3p
- hsa-miR-101-3p
- hsa-miR-106a-5p
- hsa-miR-107
- hsa-miR-1181
- hsa-miR-124-3p
- hsa-miR-125a-5p
- hsa-miR-125b-5p
- hsa-miR-126-3p
- hsa-miR-128-3p
- hsa-miR-130a-3p
- hsa-miR-132-3p
- hsa-miR-133b
- hsa-miR-135a-5p
- hsa-miR-135b-5p
- hsa-miR-138-5p
- hsa-miR-140-5p
- hsa-miR-144-3p
- hsa-miR-145-5p
- hsa-miR-146a-5p
- hsa-miR-148a-3p
- hsa-miR-148b-3p
- hsa-miR-152-3p
- hsa-miR-153-3p
- hsa-miR-155-3p
- hsa-miR-155-5p
- hsa-miR-181a-5p
- hsa-miR-185-5p
- hsa-miR-18a-5p
- hsa-miR-193a-3p
- hsa-miR-199a-3p
- hsa-miR-199a-5p
- hsa-miR-200a-3p
- hsa-miR-200b-3p
- hsa-miR-200c-3p
- hsa-miR-203a-3p
- hsa-miR-204-5p
- hsa-miR-205-5p
- hsa-miR-206
- hsa-miR-21-5p
- hsa-miR-214-3p
- hsa-miR-218-5p
- hsa-miR-22-3p
- hsa-miR-221-3p
- hsa-miR-223-3p
- hsa-miR-23a-3p
- hsa-miR-26a-5p
- hsa-miR-27a-3p
- hsa-miR-296-5p
- hsa-miR-29a-3p
- hsa-miR-29b-3p
- hsa-miR-326
- hsa-miR-34a-3p
- hsa-miR-34a-5p
- hsa-miR-376c-3p
- hsa-miR-378a-3p
- hsa-miR-422a
- hsa-miR-424-5p
- hsa-miR-429
- hsa-miR-4464
- hsa-miR-448
- hsa-miR-451a
- hsa-miR-4667-5p
- hsa-miR-4700-5p
- hsa-miR-487b-3p
- hsa-miR-494-3p
- hsa-miR-495-3p
- hsa-miR-497-5p
- hsa-miR-625-3p
- hsa-miR-625-5p
- hsa-miR-638
- hsa-miR-656-3p
- hsa-miR-8089
- hsa-miR-892b
- hsa-miR-9-3p
- hsa-miR-9-5p
